# X-Linked Lymphoproliferative Disorder

Organism: Homo sapiens
Source: Harmonizome dataset DisGeNET Gene-Disease Associations
Set type: disease
Association: gene-disease associations curated from genetic association studies
Measurement: genetic association by data aggregation from genome-wide association and other genetic association studies

Genes (48):
- AP5M1 (adaptor related protein complex 5 subunit mu 1)
- APCS (amyloid P component, serum)
- CCR4 (C-C motif chemokine receptor 4)
- CD1D (CD1d molecule)
- CD2 (CD2 molecule)
- CD244 (CD244 molecule)
- CD27 (CD27 molecule)
- CD40LG (CD40 ligand)
- CD84 (CD84 molecule)
- CYBB (cytochrome b-245 beta chain)
- DOK1 (docking protein 1)
- FOXP3 (forkhead box P3)
- FUT1 (fucosyltransferase 1 (H blood group))
- HLA-DQB1 (major histocompatibility complex, class II, DQ beta 1)
- HPGDS (hematopoietic prostaglandin D synthase)
- HPRT1 (hypoxanthine phosphoribosyltransferase 1)
- ICOS (inducible T cell costimulator)
- IFNG (interferon gamma)
- IL10 (interleukin 10)
- IL17A (interleukin 17A)
- IL1A (interleukin 1 alpha)
- IL1B (interleukin 1 beta)
- IL1RN (interleukin 1 receptor antagonist)
- IL21 (interleukin 21)
- IL22 (interleukin 22)
- IL2RG (interleukin 2 receptor subunit gamma)
- IL4 (interleukin 4)
- IL7R (interleukin 7 receptor)
- INS (insulin)
- ITK (IL2 inducible T cell kinase)
- LYST (lysosomal trafficking regulator)
- NCF1 (neutrophil cytosolic factor 1)
- NLRC4 (NLR family CARD domain containing 4)
- NR0B2 (nuclear receptor subfamily 0 group B member 2)
- PDCD1 (programmed cell death 1)
- PLCG1 (phospholipase C gamma 1)
- PTPN11 (protein tyrosine phosphatase non-receptor type 11)
- PTPN6 (protein tyrosine phosphatase non-receptor type 6)
- RAB27A (RAB27A, member RAS oncogene family)
- RTEL1 (regulator of telomere elongation helicase 1)
- SERPINA4 (serpin family A member 4)
- SH2D1A (SH2 domain containing 1A)
- SLAMF1 (signaling lymphocytic activation molecule family member 1)
- SLAMF6 (SLAM family member 6)
- STAG2 (STAG2 cohesin complex component)
- TENM1 (teneurin transmembrane protein 1)
- VPS13B (vacuolar protein sorting 13 homolog B)
- XIAP (X-linked inhibitor of apoptosis)

Link: https://www.disgenet.org/browser/0/1/0/C0549463
